heterochromatin organization
Drosophila melanogaster, Gene Ontology annotations

Any process that results in the specification, formation or maintenance of the physical structure of eukaryotic heterochromatin, a compact and highly condensed form of chromatin.

Identifier: GO:0070828
Synonyms: heterochromatin organisation
Parent terms: is a chromatin organization
Child terms with annotated genes: heterochromatin formation (164); heterochromatin boundary formation (11)
Aspect: biological process
Evidence codes: IBA biological aspect of ancestor; IGI genetic interaction; IMP mutant phenotype

Genes annotated directly (8):
- egg (eggless): involved in, IMP PMID:26494711; IBA
- FRG1 (FSHD region gene 1): involved in, IGI with Hmt4-20 PMID:23720823
- Lam (Lamin): involved in, IMP PMID:25417159
- stwl (stonewall): involved in, IMP PMID:19056684
- Su(var)3-3 (Suppressor of variegation 3-3): involved in, IMP PMID:21205864
- Su(var)3-9 (Suppressor of variegation 3-9): involved in, IMP PMID:26494711
- vig (vasa intronic gene): involved in, IMP PMID:19584931
- vig2 (vig2): involved in, IMP PMID:19584931

Further genes annotated to more specific terms (160):
ADD1 AGO1 AGO2 arx ash1 Atf-2 aub Bin1 brm BubR1 Caf1-55 caly CG10038 CG5877 CG6204 CG7137 CG8289 CG8677 chm Chro cid CoRest corto Cp190 ctp
Dcr-2 dikar Dp1 e(y)2 E(z) Elba1 Elba2 Elba3 esc escl Etl1 Fmr1 G9a Gas41 gpp Hat1 HDAC1 HDAC3 Hers His1:CG31617 His1:CG33804 His1:CG33810 His1:CG33813 His1:CG33816 His1:CG33819
His1:CG33822 His1:CG33825 His1:CG33828 His1:CG33831 His1:CG33837 His1:CG33840 His1:CG33843 His1:CG33846 His1:CG33849 His1:CG33852 His1:CG33864 His2A:CG31618 His2A:CG33808 His2A:CG33814 His2A:CG33817 His2A:CG33820 His2A:CG33823 His2A:CG33826 His2A:CG33829 His2A:CG33832 His2A:CG33835 His2A:CG33838 His2A:CG33841 His2A:CG33844 His2A:CG33847
His2A:CG33850 His2A:CG33853 His2A:CG33856 His2A:CG33859 His2A:CG33862 His2A:CG33865 His2Av Hmr Hmt4-20 HP1b HP1c HP1e HP6 htt Ibf1 Ibf2 Iswi Jarid2 JIL-1 jing Kr LamC Lhr lncRNA:flam lolal
lwr mael MBD-like MEP-1 Mi-2 MRG15 Mt2 mute NSD nxf2 Nxt1 Oxp Panx Parg Pc Pcf11 Pcl ph-d ph-p pho phol piwi Psc psq rept
rhi Rm62 Sce Scm scny Set2 Set8 Setx Sfmbt Sirt1 Sirt2 sov spn-E Spps su(Hw) Su(var)2-10 Su(var)2-HP2 Su(var)205 Su(z)12 Su(z)2 Sumo SuUR Tdrd3 tefu Top2
Top3beta tou Trl Ulp1 wash wde wge XNP yuri z
